coated vesicle (GO:0030135)
Caenorhabditis elegans, WormEnrichr library Coexpression Predicted GO Cellular Component 2018

Set type: genes predicted for the term from their co-expression with genes already linked to it

Genes (100):
- plpp-1.3 (Phosphatidic acid phosphatase type 2/haloperoxidase domain-containing protein)
- rfk-1 (riboflavin kinase)
- stc-1 (Heat shock 70 kDa protein 13)
- cope-1 (Coatomer subunit epsilon)
- ergi-1 (Endoplasmic reticulum-Golgi intermediate compartment protein 1)
- pst-2 (Adenosine 3'-phospho 5'-phosphosulfate transporter 2)
- gphr-2 (Golgi pH regulator)
- rer-1 (Protein RER1 homolog)
- pgap-2 (Post-GPI attachment to proteins factor 2)
- sorf-1 (Suppressor of organelle fusion 1)
- dbr-1 (Lariat debranching enzyme)
- mdt-10 (Mediator of RNA polymerase II transcription subunit 10)
- spcs-2 (Signal peptidase complex subunit 2)
- D2030.3 (Fanconi anemia group I protein)
- cap-1 (F-actin-capping protein subunit alpha)
- ugtp-1 (UDP-galactose translocator 1)
- ZK1127.5 (putative RNA 3'-terminal phosphate cyclase-like protein)
- tsp-9 (Tetraspanin)
- cit-1.1 (Cyclin-T1.1)
- lon-3 (Cuticle collagen lon-3)
- pigc-1 (Phosphatidylinositol N-acetylglucosaminyltransferase subunit C)
- cup-2 (Derlin-1)
- Y62E10A.6 (NADPH:adrenodoxin oxidoreductase, mitochondrial)
- nstp-4 (UDP-N-acetylglucosamine/UDP-N-acetylgalactosaminetransporter nstp-4)
- R10E4.9 (Very-long-chain (3R)-3-hydroxyacyl-CoA dehydratase)
- hlh-14 (Helix-loop-helix protein 14)
- mdt-18 (Mediator of RNA polymerase II transcription subunit 18)
- C45G9.2 (putative tRNA-dihydrouridine synthase-like protein C45G9.2)
- tbx-2 (T-box protein 2)
- cutc-1 (Copper homeostasis protein cutC homolog)
- dhod-1 (Dihydroorotate dehydrogenase (quinone), mitochondrial)
- rnf-121 (E3 ubiquitin ligase rnf-121)
- imp-2 (Intramembrane protease 2)
- tin-44 (putative mitochondrial import inner membrane translocase subunit tin-44)
- agxt-1 (Alanine--glyoxylate aminotransferase)
- hyl-1 (Ceramide synthase hyl-1;TLC domain-containing protein)
- zipt-11 (Zinc transporter ZIP11)
- prel-1 (PRELI/MSF1 domain-containing protein)
- hut-1 (UAA transporter)
- spo-11 (DNA topoisomerase (ATP-hydrolyzing);Meiotic recombination protein spo-11)
- dpy-19 (C-mannosyltransferase dpy-19)
- mlc-5 (Myosin-2 essential light chain)
- gna-1 (Glucosamine 6-phosphate N-acetyltransferase)
- sph-1 (MARVEL domain-containing protein)
- yif-1 (Protein YIF1)
- rpb-5 (DNA-directed RNA polymerases I, II, and III subunit RPABC1)
- sec-22 (Vesicle-trafficking protein SEC22b)
- mrps-24 (Small ribosomal subunit protein uS3m)
- mrps-18A (28S ribosomal protein S18a, mitochondrial)
- plp-1 (Transcriptional activator plp-1)
- Y47G6A.18 (Golgi phosphoprotein 3 homolog sauron)
- dnj-27 (DnaJ homolog subfamily C member 10;Thioredoxin domain-containing protein)
- arp-11 (Actin-related protein 10)
- natb-1 (N-alpha-acetyltransferase 20)
- F53F1.2 (NADP-dependent oxidoreductase domain-containing protein)
- F47B7.2 (Sulfhydryl oxidase)
- mrpl-13 (Ribosomal protein L13)
- memb-1 (Golgi SNAP receptor complex member 2 homolog memb-1)
- pps-1 (Sulfate adenylyltransferase)
- ooc-5 (Torsin-like protein)
- cytb-5.1 (Cytochrome b5)
- hmg-1.2 (High mobility group protein 1.2)
- vhl-1 (von Hippel-Lindau tumor suppressor homolog)
- dpy-7 (Cuticle collagen dpy-7)
- sod-2 (Superoxide dismutase)
- swd-2.2 (WD_REPEATS_REGION domain-containing protein)
- der-2 (Derlin-2)
- tmed-4 (GOLD domain-containing protein)
- tpst-1 (Protein-tyrosine sulfotransferase A)
- trpp-6 (Trafficking protein particle complex subunit 6B)
- cni-1 (Protein cornichon homolog 1)
- dif-1 (Protein dif-1)
- C34D4.4 (putative Golgi apparatus membrane protein-like protein C34D4.4)
- dnj-7 (J domain-containing protein)
- nhr-22 (Nuclear hormone receptor family member nhr-22)
- dnj-9 (J domain-containing protein)
- clic-1 (Clathrin light chain)
- wdr-46 (WD repeat-containing protein 46)
- erd-2.2 (ER lumen protein-retaining receptor erd-2.2)
- rpoa-12 (DNA-directed RNA polymerase subunit)
- dnc-2 (putative dynactin subunit 2)
- mig-2 (Ras-related C3 botulinum toxin substrate 1;Signal recognition particle protein)
- ccz-1 (Vacuolar fusion protein CCZ1 homolog)
- sec-12 (WD_REPEATS_REGION domain-containing protein)
- F44B9.5 (Lipid droplet-regulating VLDL assembly factor AUP1 homolog)
- hadb-1 (putative 3-ketoacyl-CoA thiolase)
- atg-16.2 (Autophagic-related protein 16.2)
- moc-1 (MoaB/Mog domain-containing protein)
- W09C3.4 (putative DNA-directed RNA polymerase III subunit RPC6)
- mig-23 (Nucleoside-diphosphatase mig-23)
- erd-2.1 (ER lumen protein-retaining receptor erd-2.1)
- copz-1 (putative coatomer subunit zeta)
- ZK795.3 (Brix domain-containing protein ZK795.3)
- pas-2 (Proteasome subunit alpha type-2)
- F30F8.9 (Letm1 RBD domain-containing protein)
- ntp-1 (Nucleoside-triphosphatase ntp-1)
- air-1 (Aurora kinase)
- spcs-1 (Signal peptidase complex subunit 1)
- pbs-4 (Proteasome subunit beta type-2)
- phb-2 (Mitochondrial prohibitin complex protein 2)
